Organism: Homo sapiens
Source: miEAA, GO Annotations indirect mature

microRNAs (77):
- hsa-miR-7-5p
- hsa-miR-208b-5p
- hsa-miR-199b-5p
- hsa-miR-5195-3p
- hsa-miR-98-5p
- hsa-miR-6514-5p
- hsa-miR-7158-3p
- hsa-miR-607
- hsa-miR-4430
- hsa-miR-146a-5p
- hsa-miR-1825
- hsa-miR-4659a-5p
- hsa-miR-361-3p
- hsa-miR-615-3p
- hsa-miR-1234-3p
- hsa-miR-203b-3p
- hsa-miR-18a-3p
- hsa-miR-140-5p
- hsa-miR-23b-3p
- hsa-miR-3652
- hsa-miR-520h
- hsa-miR-8082
- hsa-miR-6873-5p
- hsa-miR-26b-5p
- hsa-miR-4775
- hsa-miR-4300
- hsa-miR-19b-1-5p
- hsa-miR-125b-5p
- hsa-miR-3149
- hsa-miR-19a-5p
- hsa-miR-920
- hsa-miR-3180-5p
- hsa-miR-1-3p
- hsa-miR-5591-5p
- hsa-miR-4760-3p
- hsa-miR-19b-2-5p
- hsa-miR-7107-5p
- hsa-miR-548o-3p
- hsa-miR-145-5p
- hsa-miR-6726-5p
- hsa-miR-1323
- hsa-miR-4659b-5p
- hsa-miR-4735-5p
- hsa-miR-590-3p
- hsa-miR-16-5p
- hsa-miR-208a-5p
- hsa-miR-224-5p
- hsa-miR-6130
- hsa-miR-4776-3p
- hsa-miR-134-5p
- hsa-miR-4653-3p
- hsa-miR-6129
- hsa-miR-339-5p
- hsa-miR-9-5p
- hsa-miR-130b-5p
- hsa-miR-6832-5p
- hsa-miR-6127
- hsa-miR-484
- hsa-miR-4534
- hsa-miR-524-5p
- hsa-miR-196a-5p
- hsa-miR-3135b
- hsa-miR-199a-5p
- hsa-miR-345-5p
- hsa-miR-520d-5p
- hsa-miR-6778-3p
- hsa-miR-5582-3p
- hsa-miR-1291
- hsa-let-7b-5p
- hsa-miR-4510
- hsa-miR-5590-5p
- hsa-miR-3973
- hsa-miR-520g-3p
- hsa-miR-6133
- hsa-miR-150-5p
- hsa-miR-411-5p
- hsa-miR-186-3p

microRNA set: cobalamin transport (GO:0015889)
